GO term: formin-nucleated actin cable assembly
Species: Xenopus tropicalis
Database: Gene Ontology annotations
Description: The aggregation, arrangement and bonding together of a set of components to form a formin-nucleated actin cable. A formin-nucleated actin cable is an actin filament bundle that consists of short filaments organized into bundles of uniform polarity, and is nucleated by formins.
Identifier: GO:0070649
Synonyms: formin-nucleated actin cable formation
Parent terms: is a parallel actin filament bundle assembly; is a formin-nucleated actin cable organization
Aspect: biological process
Evidence codes: IBA biological aspect of ancestor

Genes annotated directly (2):
- fmn1 (formin 1): involved in, IBA
- fmn2 (formin 2): involved in, IBA
